Primary Lysosome (GO:0005766)
Homo sapiens, Enrichr library GO Cellular Component 2026

Set type: genes annotated to a Gene Ontology cellular component
Resource: http://www.geneontology.org/

Genes (13):
ANXA11, AZU1, DEFA4, ELANE, GNS, HEXA, HEXB, MPO, OLFM4, SNAP23, STX3, STX7, STXBP2
